phosphorus-oxygen lyase activity
Macaca mulatta, Gene Ontology annotations

Catalysis of the cleavage of a phosphorus-oxygen bond by other means than by hydrolysis or oxidation, or conversely adding a group to a double bond.

Identifier: GO:0016849
Parent terms: is a lyase activity
Child terms with annotated genes: tRNA-intron lyase activity (2); adenylate cyclase activity (11); guanylate cyclase activity (8); ribonuclease A activity (1); ribonuclease T2 activity (1); FAD-AMP lyase (cyclizing) activity (1); cyclic pyranopterin monophosphate synthase activity (1)
Aspect: molecular function
Evidence codes: IEA electronic annotation

Genes annotated directly: enables, IEA (18):
- GUCY2D (guanylate cyclase 2D, retinal)
- GUCY2F (guanylate cyclase 2F, retinal)
- ADCY7 (adenylate cyclase 7)
- ADCY9 (adenylate cyclase 9)
- NPR2 (natriuretic peptide receptor 2)
- ADCY6 (adenylate cyclase 6)
- ADCY1 (adenylate cyclase 1)
- GUCY1A2 (guanylate cyclase 1 soluble subunit alpha 2)
- ADCY3 (adenylate cyclase 3)
- GUCY1B1 (guanylate cyclase 1 soluble subunit beta 1)
- NPR1 (natriuretic peptide receptor 1)
- CD38 (CD38 molecule)
- GUCY1A1 (guanylate cyclase 1 soluble subunit alpha 1)
- GUCY2C (guanylate cyclase 2C)
- ADCY2 (adenylate cyclase 2)
- ADCY5 (adenylate cyclase 5)
- ADCY8 (adenylate cyclase 8)
- ADCY4 (adenylate cyclase 4)

Further genes annotated to more specific terms (8):
RNASE1, MOCS1, LOC719662, TSEN34, RNASET2, ADCY10, TKFC, TSEN2
